Organism: Mus musculus
Source: Mouse Genome Informatics, Mammalian Phenotype annotations of single-gene genotypes

Genes whose perturbation gives this phenotype (6):
- Traf6 (TNF receptor-associated factor 6): Traf6<tm2a(EUCOMM)Wtsi>/Traf6<tm2a(EUCOMM)Wtsi>
- Psph (phosphoserine phosphatase): Psph<tm1a(EUCOMM)Hmgu>/Psph<tm1a(EUCOMM)Hmgu>
- Cmip (c-Maf inducing protein): Cmip<tm1a(EUCOMM)Wtsi>/Cmip<tm1a(EUCOMM)Wtsi>
- Smtn (smoothelin): Smtn<tm1Gve>/Smtn<tm1Gve> PMID:16285958
- Ltap1 (lipid transport auxiliary protein 1): 4933434E20Rik<tm1a(EUCOMM)Wtsi>/4933434E20Rik<tm1a(EUCOMM)Wtsi>
- B9d2 (B9 protein domain 2): B9d2<tm1a(EUCOMM)Wtsi>/B9d2<tm1a(EUCOMM)Wtsi>

Phenotype: intestinal/bowel diverticulum
a pouch or sac protruding from the intestinal or bowel wall
Identifier: MP:0003262
Parent terms: is a abnormal intestine morphology
